NONMMUG033866
Mus musculus, miEAA, NPInter mature

microRNAs (21):
mmu-miR-3473a mmu-miR-882 mmu-miR-1249-3p mmu-miR-135a-5p mmu-miR-143-3p mmu-miR-5124b mmu-miR-24-3p mmu-miR-6369 mmu-miR-299b-3p mmu-miR-3085-3p mmu-miR-133c mmu-miR-185-5p mmu-miR-299a-5p mmu-miR-133b-3p mmu-miR-149-5p mmu-miR-6410 mmu-miR-3064-5p mmu-miR-486a-5p mmu-miR-135b-5p mmu-miR-6361 mmu-miR-6413
